Disease: glutathione synthetase deficiency
Species: Saccharomyces cerevisiae S288C
Database: Alliance of Genome Resources disease annotations
Description: An amino acid metabolic disorder characterized by the lack of glutathione production.
Identifier: DOID:0080699
Synonyms: deficiency of glutathione synthase; deficiency of glutathione synthetase; GSSD; INHERITED GLUTATHIONE SYNTHETASE DEFICIENCY; pyroglutamic acidemia; pyroglutamic aciduria
Parent terms: is a amino acid metabolic disorder
Child terms with annotated genes: glutathione synthetase deficiency with 5-oxoprolinuria (1); congenital nonspherocytic hemolytic anemia 6 (1)
Evidence codes: IEA electronic annotation

Associated genes (1):
- GSH2 (glutathione synthase): implicated via orthology, IEA based on GSS (Hsa)
